IRF8 (interferon regulatory factor 8)
Homo sapiens, ChIP-Atlas target genes

Method: ChIP-seq peaks within 5 kb of the transcription start site, averaged over public experiments; at most 1,000 genes are listed

Genes ranked by mean peak score (1000):
SCAMP1, DENND4B, PSMB8, IL6R, USF1, PACSIN1, SHISAL2A, LEFTY2, ARHGAP45, CDHR2, TMEM229B, GPR68, SP100, PKNOX2, HLA-DRA, MEF2D, AIF1, POU2F2, PDLIM2, RILPL1, CD244, SPIB, FCRLB, SPTLC3, MFSD12,
FIG4, AK9, VWA3B, NUP210L, SLC37A2, RAB11FIP1, ERCC1, TLR4, CEP72, NR3C1, RXFP4, BANK1, MTF2, SP140, SP110, APOBEC3G, ERAP2, PFKFB3, ADCK2, MCUB, TMEM62, P2RY2, TAP2, GRAMD2B, ETV1,
IPCEF1, ADGRA2, TBC1D4, ZNF296, GEMIN7, SETD2, ARHGEF3, UBE2J1, CPQ, NLRP3, DISC1, IFT74, CSF3R, TNFSF13B, HOXC8, FRS2, TPM3, MTRNR2L1, GLYATL1, TBC1D22A, SORT1, CDC50A, TMEM116, ERP29, PARP10,
GRINA, ATP1B2, GGCX, RPRM, MAPKAPK2, FPR1, BRD1, MPDU1, LOC100996842, CD68, LGALS8, SLC2A6, RTCB, EHF, SLC2A5, IRF9, ADGB, POPDC1, GPR18, AFF3, PTPN2, DOP1A, DHRS4L2, ZBTB22, TAPBP,
DNM1L, ANXA1, N4BP3, ERAP1, ZNF791, ZNF490, TOR1AIP2, TOR1AIP1, CDH1, NCKAP1, SORBS3, ENTPD1, CARMIL3, CYBC1, DEDD, TRIM38, OAS3, CA7, LY86, FRG2C, MCOLN2, POLR2J3, FCER2, PPCDC, HLA-B,
ISL1, GAS6, TREX1, PRND, LIN52, ALDH6A1, KDM2A, MAP2K1, PTK2B, PAM, LOC388813, CD74, DYNLT5, SSH1, DAPP1, ARL5C, FRG2, STX7, SLC6A16, APOBEC3F, SEC24D, ODC1, RGS12, FBXO4, IRF5,
OR4D10, SNX25, CFAP97, STX10, IER2, MS4A7, ZFYVE26, RAD51B, RYK, PUS7, PPFIBP2, INHBA, SYTL1, HMOX1, CBX6, MS4A6A, HLA-DMB, CHN2, CARD19, FCHO1, ATAD2B, FGR, FKBP5, KCNA3, HLA-C,
PDLIM1, SPNS3, CA13, PNKD, ZNF592, RIGI, FRRS1L, MORC1, FBXL4, TTC21A, GORASP1, DUX4, RBCK1, CTSL, KCNA2, RHPN2, MTRNR2L2, MSH3, DHFR, BLK, PDXK, IL16, DIO2, BLVRB, ZNF41,
GRN, PPP1R9B, RPRD2, CMKLR1, VOPP1, WNT8A, TLK2, MYO1G, IRX5, CRNDE, OGFR, IL12RB1, UBC, OTUD5, APOBEC3B, ERVMER34-1, EPN1, PNOC, NEXMIF, NADK, POLR2J2, SLC15A3, PTAFR, ADGRG5, REV3L,
RUNX3, TRAFD1, LY6G5C, NR1H3, ACP2, EFCAB12, MYO1A, MTRNR2L8, FNDC3A, TNFRSF17, NPIPB2, VXN, EBPL, APOL2, CES1, TMEM212, NUGGC, PADI1, FOXO3, CDK20, TMIGD3, HSD17B6, KDM8, HCCS, ARHGAP17,
GSTP1, CSF1R, TBX1, IL7R, ADORA3, RGL1, PDLIM7, RIPOR2, CD83, CBY2, ST7, LMO2, RAB24, PRELID1, HELLS, DGLUCY, SIK3, LSP1, AP1B1, UTS2, ASCL4, TNFSF10, IFNB1, ZC3HAV1, CCDC90B,
TXLNB, ENHO, MAP4K5, ATL1, CXorf38, BCAR1, BCAP31, ABCD1, MEF2A, MED15, HMGA1, PLA2G2D, ECHDC1, ASCL2, LUC7L2, FMC1-LUC7L2, FMC1, IFI35, ZNF516, SCAMP4, ADAT3, MGAT1, TRAM1, SMG6, TIPE2,
PTDSS1, MTERF3, TPM4, ZNF335, CPNE5, TLR6, STAT2, APOF, NCF2, RFK, SLC9B2, DDX60, WNT2B, FCN1, GBP3, SCIMP, LAP3, DNAH1, XCR1, CLECL1, ARPP21, RAP2B, GPBAR1, WSCD2, NUB1,
PCMTD2, WDR49, ZNF416, CMTR1, ASXL3, AHNAK, CD36, ME1, FLT3LG, ALOX5AP, WIPI2, TOMM6, IGFL3, ANKRD63, ZNF385A, CDR2L, PDIA6, CCDC68, IL1B, NUDT1, MRM2, MAD1L1, STMND1, PLAAT4, PLSCR1,
NT5C2, STX18, TRPV4, MT2A, MTDH, HSH2D, ACSL1, PRICKLE4, FRS3, NOD1, TMEM87A, GANC, TMT1A, TNFRSF10D, SLC45A4, PCGF2, DEK, PSMG4, NELL1, APOBEC3D, SCNN1A, LTBR, PSMB2, ARHGAP24, ACSF2,
TLCD1, NEK8, UBB, HCAR3, CD1D, CYP19A1, CFAP58, APOL6, RNF166, CTU2, MYPOP, PARP9, DTX3L, ELMO1, GDF11, SPTBN4, RUNX2, CTSB, SFRP4, EPDR1, DNASE2, RB1, UMODL1, CCDC182, ZMYND15,
CXCL16, NCALD, CADM1, TMEM266, KCNK6, CARM1, DEF8, PPP5C, ASF1A, CASP1, KBTBD8, OR2H2, IFIT3, NLRC5, TRMT10C, BNIP2, UBXN11, VAMP2, MLKL, PARP14, HFE, ARIH2, CD300LB, CMIP, HSD3B2,
NCF1, GYS2, HLX, SLAMF7, BIRC2, AGRN, MANEAL, BAIAP2L1, ALDH3B1, UGT8, NIBAN3, RUNX1, ASPHD2, TLR3, ZNF230, PTK2, JAK2, TMEM201, DERL1, MTMR14, NBN, CD38, OMA1, DAB1, SIGLEC9,
PATL1, OSBPL3, RFX1, CTSZ, MMUT, CENPQ, CRLS1, PPP1R17, NAA38, CHD3, TFCP2L1, RNF180, RGS20, ATP6V1H, TBC1D32, PURB, TRIM10, MAML2, HERC6, SPTBN1, ISG15, PRPF19, STON2, CRIP3, TPD52,
RAB39A, PMFBP1, RMDN1, MPEG1, PDE4B, LPO, ABT1, FTL, MAX, USP15, SACS, EIF4ENIF1, SYNE3, ERFE, ERO1A, JAML, PDCD4, MYH15, CD52, NETO2, CD180, TSHR, SPRR2A, DCK, TMEM80,
DEAF1, ZNF860, OSBPL10, GCNT2, DHRS9, PIPOX, CMPK2, JDP2, KCTD5, NDUFB5, MRPL47, CLEC2A, CAMSAP1, PEA15, TMEM156, NMT1, DCAKD, PSMB10, CTRL, FGF14, SCRT2, OXR1, CD93, UNC93B1, TRIP10,
GPR108, ABCC3, ZNF225, SLC4A4, CNTRL, C5, SBNO1, FGD2, ELOVL1, MEF2C, TMEM243, CPNE3, OXCT1, BTN2A2, RABGGTA, NDUFS2, ADAMTS4, AKNA, SHFL, NOX5, RUBCNL, HNRNPC, STT3A, RNASEL, SPOP,
DECR1, FXYD3, MLXIP, DHRS3, AKIRIN1, RGS3, YTHDF3, MB, NAGK, RAD50, ZEB2, PIANP, USP30, ACY3, GBP2, CLEC7A, OAZ1, ATP6V1G3, WDR48, SCN11A, TNIP3, KCNMB1, ADAR, CPM, GIMD1,
ATP2B2, LILRB4, TNFSF15, AFTPH, PPM1M, LRPAP1, RAMP2, DENND2B, AGK, MIOS, TMSB10, RXRG, LRRK1, FAM90A1, CAPN2, FOXP1, CAPRIN1, ADH6, GNA15, RAB13, TMEM109, BIN2, COX14, DGAT2, R3HCC1L,
CNPY3, NEGR1, BTNL9, IFIT2, CPPED1, TMEM175, GAK, CEP126, ANGPTL5, HIPK2, WDFY2, TIMD4, TLR10, MYO6, GABBR1, NEURL4, ANK1, RNASE6, SNRK, OPRL1, LKAAEAR1, SH2D7, SFT2D3, SH3BGRL3, TAP1,
PSMB9, MDM4, SYNPO2L, ARHGAP22, PHF23, GABARAP, SLC43A1, GTF2E2, MYF5, TMEM114, ST8SIA5, GPNMB, NMI, SLC25A30, NABP1, CIROP, GSN, SUSD6, PAPLN, CSK, COL23A1, RTP4, PROX1, ZNF770, C12orf76,
LYSMD2, SLAMF8, CHST2, GM2A, RGPD2, RGPD1, DNASE1L3, UFSP1, IL4I1, TEX30, PDCD1LG2, ALAS1, JTB, CXXC5, NTRK1, INSRR, CDC20B, ANAPC1, PACC1, MICA, TMEM248, OR7G3, FAR2, ACRBP, NUDT17,
CMTM6, CTNNBL1, HOXA13, GSAP, WDR35, DYRK4, GUCY2D, ATP6V0A1, BIRC3, TNKS2, CD37, HS6ST1, SPMIP4, MLEC, TNNT1, MTIF3, LARP1, YJU2, MIS18BP1, RCSD1, FGD3, LRRK2, SMIM26, RIC1, IFI6,
RUNDC1, PTGES3L-AARSD1, ARL4D, RTL5, AKAP3, NEDD4L, SNAI3, LRRC8A, KYAT1, DNAI3, MTUS1, BCO2, TIFAB, KCTD7, MTMR9, KIAA1217, ZNF83, NXT2, MST1R, NFKBIZ, CBL, WNT7A, NLGN4Y, PLEKHD1, SH2B3,
PYCARD, PRIM2, SMIM14, PCNA, CLEC4C, VSIG2, TNRC6B, TSFM, CCND1, OPN3, FAM120B, CHML, BTN3A3, P3H2, HCAR2, HPSE2, RPS19, DLG2, AHCY, ABCC4, CLEC4G, DNPEP, INPP5B, RGS18, DSG2,
DIAPH1, BTN3A2, SAMD9, DCT, LRRC37A, RPP21, DUSP11, ST3GAL5, ADA2, HAO1, GMPR, CCL21, CREB5, SMC6, GEN1, C21orf91, STK32C, LRRC27, ADAP1, ZNF706, RTP3, CIITA, E2F5, SERPINE1, PARM1,
GOLGA6L7, LCP2, OR4K14, SELPLG, H3C10, H2BC13, H2AC13, SP140L, KRT9, PRSS8, PIP5K1B, CD2, PPP1R11, RAB9A, DHX58, TACC1, ACSL5, STX6, ARHGAP26, TTLL1, SETX, ITGA10, RMI1, NME7, HNRNPK,
BLZF1, MX1, CRYM, SIGLEC14, PUM2, MX2, DHRS2, GPR35, MICAL2, LAMP1, HERPUD1, CBLL1, ARHGEF10L, CFAP91, CYP4V2, CD274, NAMPT, GCA, RASSF2, EIF3A, MTRNR2L6, FAM111A, CLEC12A, ZNFX1, TOP1MT,
PAN2, IL23A, IFNA2, ZKSCAN8, TMCO6, CD14, ANO4, PHF10, TBX21, SREK1IP1, CWC27, NLRP12, FCGR2B, TSC22D1, DLL1, IRF8, POGLUT2, BIVM, ASAH2B, MOV10, RAB5IF, MRPS18A, ATP13A1, TEX261, SIT1,
DDX60L, TRMT11, TOMM34, KDM6B, EMB, GUCA2A, XXYLT1, TMEM168, BUD13, PPP1R7, PASK, CD1C, PDGFA, NKAIN1, THEMIS, ARHGAP31, TRIM5, TRIM22, PLD4, SLC25A25, PRKRIP1, FNBP1, PSMB6, REM1, DEFB124,
RUFY1, MMP25, FHAD1, C2CD5, MSR1, APOL3, SLC18B1, B3GNT4, TRIM55, SPINK9, SERBP1, MYO18A, C11orf24, TMEM52B, RHOF, OLR1, MGAM2, FXYD7, SIRPA, ZCCHC3, AUNIP, PHETA2, NAGA, PLEKHG2, CTSS,
RPL10L, PACS2, BRF1, SLC31A1, MCTP1, FKBP15, CEACAM20, ITGB7, ARL2BP, LOC112577592, ARHGAP25, SOS2, SCAPER, GRIA4, VIPR1, RARA, ECE1, RASSF4, CPSF4L, ZCWPW2, RPL22L1, AZI2, KCND3, PVRIG, TMEM14A,
LSR, HOXB3, OR5B21, GNLY, IL22RA2, OAS1, CD300A, TNKS, C1QA, SIGLEC16, PNP, MAGEF1, FNIP2, USP18, SLC9C2, GMDS, DOCK2, SUB1, GFRA4, SYCP2L, GLRX3, TENM4, SQOR, SKOR1, UBR2,
RICTOR, RBSN, RPL15, NKIRAS1, LTBP1, BEND4, MRS2, TRIM34, QSOX1, POLA2, RABGAP1L, OLFML2B, FIGLA, BCOR, SPOPL, TAF13, WDR75, USP46, NSD3, SNX22, N4BP2L1, MRAS, TPD52L1, SLC2A9, STRIP1,
SAMD3, RESF1, CHST12, CCDC200, BTN3A1, PGRMC1, MMACHC, CCDC163, RNF19B, CYREN, DGKG, ADAM15, NAT2, STK40, THAP6, FYB1, CIROZ, TRIM21, HERC1, GPR31, TATDN3, NSL1, TIFA, HCAR1, HHLA2
